GOBP_CD8_POSITIVE_ALPHA_BETA_T_CELL_DIFFERENTIATION
Mus musculus, MSigDB 2026.2.Mm, GO biological process

CD8-positive, alpha-beta T cell differentiation

Exact source: GO:0043374

Members (19):
Bcl2, Cbfb, Eomes, Gpr18, Ifng, Igtp, Irf1, Nckap1l, Otud5, Pax1, Psmb11, Runx1, Runx3, Satb1, Slc4a2, Socs1, Tnfsf8, Tox, Zbtb7b
